MOGAT1
Homo sapiens, miEAA, miRTarBase mature

microRNAs (55):
- hsa-miR-3194-3p
- hsa-miR-3616-5p
- hsa-miR-6504-3p
- hsa-miR-8079
- hsa-miR-5004-3p
- hsa-miR-372-5p
- hsa-miR-373-5p
- hsa-miR-6805-3p
- hsa-miR-3652
- hsa-miR-6499-3p
- hsa-miR-5089-5p
- hsa-miR-5691
- hsa-miR-3135b
- hsa-miR-6131
- hsa-miR-371b-5p
- hsa-miR-30d-5p
- hsa-miR-4666a-5p
- hsa-miR-30c-5p
- hsa-miR-4701-5p
- hsa-miR-3663-5p
- hsa-miR-4660
- hsa-miR-590-3p
- hsa-miR-143-5p
- hsa-miR-4252
- hsa-miR-4715-3p
- hsa-miR-3714
- hsa-miR-6506-5p
- hsa-miR-432-5p
- hsa-miR-30a-5p
- hsa-miR-6128
- hsa-miR-616-5p
- hsa-miR-504-3p
- hsa-miR-500b-3p
- hsa-miR-4795-5p
- hsa-miR-1227-3p
- hsa-miR-4438
- hsa-miR-122-5p
- hsa-miR-5698
- hsa-miR-30e-5p
- hsa-miR-7151-3p
- hsa-miR-3140-5p
- hsa-miR-6843-3p
- hsa-miR-619-5p
- hsa-miR-6848-3p
- hsa-miR-4430
- hsa-miR-1245a
- hsa-miR-30b-5p
- hsa-miR-3686
- hsa-miR-371a-5p
- hsa-miR-4775
- hsa-miR-4708-3p
- hsa-miR-573
- hsa-miR-4735-5p
- hsa-miR-455-5p
- hsa-miR-511-3p
